versiconal hemiacetal acetate esterase activity
Aspergillus nidulans FGSC A4, Gene Ontology annotations

Catalyzes the reactions: versiconal hemiacetal acetate + H2O = versiconal + acetate, as well as versiconol acetate + H2O = versiconol + acetate.

Identifier: GO:0140397
Parent terms: is a hydrolase activity, acting on ester bonds
Aspect: molecular function
Evidence codes: IEA electronic annotation; ISS sequence or structural similarity

Genes annotated directly (1):
- stcI: enables, IEA; ISS
